Transcription factor: ZNF587 (zinc finger protein 587)
Species: Homo sapiens
Database: ChEA3, ARCHS4 co-expression library
Content: the 300 genes whose expression follows the factor's most closely across public RNA-seq samples

Co-expressed genes (300):
MPV17L, SLC35E3, CA5A, ZNF445, RPS6KA5, ZNF793, POLR2J3, FAM221A, RPAP2, PEX26, ZNF814, ZNF431, CYSLTR1, ORC4, ZNF506, WDPCP, ZBTB8A, ZNF556, TSLIG3C, ZNF562, CCDC122, ZNF891, ZBTB8B, ZNF8, SFT2D2,
AGO3, FRK, TLCD2, PCSK7, GTF2IRD2, MIPOL1, TMEM212, GK5, GEMIN6, ASB3, WTIP, METTL2B, HERC2P8, KIAA1328, SHISA9, TRIM72, HERC2P5, CNKSR3, ZNF26, SULT1B1, CLN5, METTL21A, KPNA5, CCDC125, ZNF850,
ADAMTSL3, HCAR1, TCF23, OPA3, AP4S1, INTU, HELB, FSIP2, SCAND2P, MCF2L2, ABCC9, ACOT11, PCDHA4, SLC25A16, TCEANC2, XPNPEP3, CFAP54, NEDD4, HNRNPA1P54, ZNF554, NMNAT1, LRRC57, C2CD3, TMEM192, GABPB2,
ODF2L, ZNF713, KIR3DX1, MDM4, ASTN2, ZNF70, ZNF785, BLOC1S6, ATP9B, CFAP69, TBC1D8B, ATXN3, FAM228B, ACBD7, NPFFR1, MORC4, ZNF774, C5AR2, ZBTB25, OLA1P3, RILPL1, SPIRE2, USP8, TOR1AIP2, TRIM73,
OPHN1, RASEF, ZNF264, ZNF383, SLC35A3, EXOSC6, TMEM213, ZNF382, MGAT4C, ZNF665, BCAS4, MTO1, ZNF320, ZNF37BP, NOL9, MAPKAPK5, IRGQ, MORN3, CFLAR, ZNF417, MYLK3, HINFP, RPP14, RNFT2, FBXL20,
TMEM182, RDH13, SH2D3A, LYRM7, CSPG4P12, ATP10B, PKD1L2, SPRYD4, TSPAN10, ZNF37A, HTN1, GOSR1, TMEM45A, TIGD1, PGBD4, XKR9, PLCXD1, FAM227A, DMAC2L, SLC27A5, TAF8, SCAI, LRIG2, ADAM32, MRPS17P1,
LRCH3, CYB5R5, OR7D2, PSPN, PDE4C, RAD51D, AACS, ZBTB37, ZNF844, TOGARAM2, MRI1, ZNF674, SLC9A4, SPC25, HEMK1, SFXN2, GJC1, HOOK3, ADAMTS4, PROSER3, CDKL5, RNF115, NRDE2, SPATA6L, SACK1F,
ORAI2, COX18, SLC60A2, ZNF101, SMG1, TRIM41, TMEM266, LINC02210, HLA-DQA1, ZNF791, ANKLE2, CLN3, ZKSCAN3, KCNB1, PEAK1, DNAL1, FOXL2NB, ZNF519, ZNF829, ZNF675, TNRC6B, ADGRD2, RBM28, DAPK2, NUGGC,
CATSPERG, ORC6, YIPF4, CNR2, OR7E94P, PARP15, ASPA, PCDHGA6, AP1M1, RASGRP3, TTC7B, EFCAB12, ZNF557, PCBD2, LRRC74B, HYKK, IZUMO2, MSH5, L2HGDH, CFAP74, ABCA9, CATSPER2, OPRD1, PXMP4, ZNF716,
CA5B, LPP, ATP6V0A2, NEK5, N4BP2L2, ZNF605, TMEM105, GNRHR2, WFDC1, GSTO2, TCAF2, TFAP4, ST3GAL2, SCLY, TRAPPC2, NSRP1, CACNA1D, PCDHB1, KIF6, GATAD1, P2RX5-TAX1BP3, NPHP3, SMAD2, CHRNA7, CCDC30,
ARID1B, CEP43, ZNF621, PTGR2, PHC3, MBD5, AFG2A, FGF13, SBF2, MMS22L, POU5F2, PDZD7, SKA1, PPP5D1P, AP2M1, KCNV1, VPS53, NDUFV3, OLA1P2, ZDHHC24, SLC28A2, SUZ12P1, MOGAT3, CBFA2T2, ZNF283,
PDE12, ZNF726, CFL1, COL28A1, CCDC150, ZNF490, UBXN2A, SZT2, MPLKIP, KCNE4, GTF2IP7, ATP1A4, SLC36A2, KCNG4, PAAF1, AKR1B15, SCIMP, THAP6, GPR82, TCTN1, LHFPL5, KLHL33, GALR1, CROCCP3, TMEM116
